Organism: Danio rerio
Source: Alliance of Genome Resources disease annotations
Evidence codes: IEA electronic annotation

Associated genes (1):
- vps11 (VPS11 core subunit of CORVET and HOPS complexes): implicated via orthology, IEA based on VPS11 (Hsa)

Disease: dystonia 32
A dystonia characterized by onset of symptoms in adulthood, sustained or intermittent muscle contractions causing abnormal movements or posturing. The disorder is slowly progressive with eventual generalized involvement of the limbs, trunk, neck, and larynx, resulting in dysarthria and dysphagia. Brain imaging may show abnormalities in the basal ganglia that has material basis in homozygous mutation in the VPS11 gene on chromosome 11q23.
Identifier: DOID:0060939
Synonyms: DYT32
Parent terms: is a autosomal recessive disease; is a dystonia
